Organism: Homo sapiens
Source: Harmonizome dataset GO Biological Process Annotations
Set type: biological process
Association: gene-biological process associations from curated gene annotations
Measurement: association by literature curation

Genes (10):
- UPP2 (uridine phosphorylase 2)
- TK1 (thymidine kinase 1)
- UPP1 (uridine phosphorylase 1)
- TYMP (thymidine phosphorylase)
- UCK2 (uridine-cytidine kinase 2)
- CDA (cytidine deaminase)
- UCK1 (uridine-cytidine kinase 1)
- TK2 (thymidine kinase 2)
- UCKL1 (uridine-cytidine kinase 1 like 1)
- DCK (deoxycytidine kinase)

Gene set: pyrimidine-containing compound salvage
Any process that generates a pyrimidine-containing compound, any nucleobase, nucleoside, nucleotide or nucleic acid that contains a pyrimidine base, from derivatives of them without de novo synthesis. (Gene Ontology, GO_0008655)
Link: http://amigo.geneontology.org/amigo/term/GO:0008655
